negative regulation of interleukin-4 production
Canis lupus familiaris, Gene Ontology annotations

Any process that stops, prevents, or reduces the frequency, rate, or extent of interleukin-4 production.

Identifier: GO:0032713
Synonyms: down regulation of interleukin-4 production; down-regulation of interleukin-4 production; downregulation of interleukin-4 production; negative regulation of IL-4 production
Parent terms: is a negative regulation of cytokine production; is a regulation of interleukin-4 production
Regulates: negatively regulates interleukin-4 production
Aspect: biological process
Evidence codes: IEA electronic annotation

Genes annotated directly (3):
- FOXP3 (forkhead box P3): involved in, IEA
- LEF1 (lymphoid enhancer binding factor 1): involved in, IEA
- ZFPM1 (zinc finger protein, FOG family member 1): involved in, IEA
